# axolemma (GO:0030673)

Organism: Caenorhabditis elegans
Source: WormEnrichr library Coexpression Predicted GO Cellular Component 2018
Set type: genes predicted for the term from their co-expression with genes already linked to it

Genes (200):
gpa-3, mod-1, egl-47, lgc-49, mps-1, mec-4, twk-7, des-2, lgc-55, npr-1, dop-5, tbc-16, lin-14, lgc-37, ckk-1, shw-3, daf-38, dop-3, twk-17, unc-79, sta-1, jnk-1, unc-16, egl-23, dop-2,
kin-2, lgc-30, tba-5, seb-3, unc-10, lgc-36, cal-4, lgc-39, amt-3, unc-103, nmr-1, unc-25, sem-4, lron-14, lgc-46, osm-10, odr-2, qui-1, hif-1, slo-2, dyc-1, acr-2, npr-28, ctbp-1, unc-4,
twk-39, lgc-50, dyn-1, ser-3, egl-36, ceh-23, twk-48, sulp-1, ceh-18, unc-18, sro-1, ubc-17, egl-21, acc-4, ser-4, gcy-18, npr-3, ida-1, K11H12.9, pef-1, cmk-1, abts-3, lgc-10, sol-1, hot-1,
inpp-1, sad-1, mpz-1, ubc-21, dop-1, unc-46, npr-18, mod-5, twk-29, deg-3, npr-27, lgc-35, mgl-2, clh-2, acr-19, trk-1, klp-4, lim-4, twk-23, che-12, glc-4, mapk-15, mec-7, unc-80, cdkl-1,
tax-6, lgc-41, asic-1, unc-31, npr-26, tsp-7, cfi-1, gnrr-4, gar-1, pcdr-1, rig-3, twk-3, ceh-24, unc-1, egl-2, lev-10, nhr-6, ceh-17, unc-17, C09G1.4, lgc-38, twk-43, avr-14, ssu-1, trp-2,
cwp-5, npr-4, lim-9, tmc-1, mec-17, npr-16, dgk-1, scd-2, casy-1, unc-77, unc-64, unc-49, tbc-8, rab-3, F43C9.2, klu-1, trp-1, saeg-1, gcy-8, kin-29, lgc-57, tyra-3, unc-58, klp-13, unc-86,
E02A10.3, cha-1, acr-12, tyra-2, K03A1.4, unc-30, glr-1, cdk-14, cho-1, gar-3, T08G11.3, gpa-2, K09E9.4, acr-15, shw-1, mec-12, ser-7, odr-10, lgc-12, cpx-1, lgc-58, gar-2, dop-6, lad-2, cal-8,
daf-5, mgl-3, unc-73, lite-1, ptl-1, egl-3, ins-1, unc-104, acr-23, klu-2, sng-1, lfi-1, ncx-4, amt-2, camt-1, lgc-56, dkf-2, feh-1, lgc-4, glc-3, abts-1, gpa-7, pag-3, mec-3, ser-2
